# ZBED5 (zinc finger BED-type containing 5)

Organism: Homo sapiens
Source: ChEA3 tissue library, osteoblast
Content: genes co-expressed with the factor in samples of this tissue

Co-expressed genes (300):
MYSM1, UBXN4, ZNF655, FBXO11, ZNF449, GLT8D1, NR2C1, LATS1, LANCL1, RIMKLB, SRSF11, PRP4K, CD164, TRMT13, CCNT2, USP48, KMT5B, VPS36, EXOG, OGA, FKTN, NKTR, CCDC39, SLC38A2, TIA1,
CGGBP1, PPP3CB, OR2C3, MARCHF6, UBTD2, FNBP4, MARCHF7, ZDHHC17, NAPEPLD, SOS1, ETAA1, METTL14, YTHDC2, OTUD4, DMTF1, ZNF248, ZNF12, RAB14, DPY19L4, PAFAH1B1, CTD-2623N2.3, LPGAT1, RP11-295P9.13, SENP6, SMC5,
RBM26, CLIC4, TBC1D3P5, PRPF39, ZNF300, ANXA9, PPIEL, PGAP1, ZNF418, IPO8, ZNF10, KRAS, UBXN7, TRAPPC11, TMX3, NIPBL, RP11-762H8.2, DCAF17, ZNF662, TMEM87A, RALGAPB, CCDC146, DESI2, ZMYND11, PIGK,
CRYGS, RANBP9, PAXBP1, ZDHHC21, SPAST, PPP2R5E, GTF2I, RNF139, ZKSCAN8, RNF19A, UHRF2, THOC2, COG3, ZNF441, FAN1, FBN1, ADD3, PLCD4, SUN1, TM9SF3, BCLAF3, ZNF354C, BMPR2, CPEB2, PJVK,
TMEM167B, KIAA0753, FHIP2A, KIAA0232, ZNF84, RPS6KB1, BIVM, PLEKHG4, ADNP, MASP2, OVGP1, C21orf140, SMIM14, CAPRIN2, TSSK4, DPP8, PPP4R3B, SYPL1, GGNBP2, KLRA1P, LRRC39, VEZF1, AKAP11, SGMS2, TM9SF2,
ZBTB11, RNF103, SLC23A1, ZFP28, POLG2, SLC25A36, BMI1, SLC37A3, RCOR3, RP1-290F12.3, ZNF134, EBLN2, SON, SENP7, ITFG1, GORAB, THOC1, SCAF11, DCAF8, DCAF10, FSTL1, ZNF146, ATP11B, TMEM168, ATF7,
SEPTIN2, ZC3H7A, CCDC80, RP11-508N22.9, RAB30, NHSL2, PPM1A, ZNF287, ARID4B, ZNF182, RNPC3, CRYZP1, NFE2L2, POGLUT1, DSTNP1, FAM8A1, SETD2, BTN2A3P, ELOCP19, BTAF1, ZNF334, DDX5, POGZ, ZFC3H1, DDHD2,
ZFP62, ATP6AP2, SAXO4, FAR1, SPIN3, ADAM9, IFT80, QKI, ZNF615, MFAP5, CTC-493P15.2, SCAF8, CMTR2, PRKAA1, NCBP3, OCLM, ZNF577, MARCHF1, GSTA4, ZKSCAN8P1, RP11-521C10.1, WIPF2, NCOA7, MYNN, MON2,
SLC9A6, LRRC37BP1, SLC35A5, AFAP1, NSD3, TAF1, ELP1, ZFHX4, CR2, FOXJ3, SOS2, DAAM1, ZNF45, NAALADL2, MSANTD2, ZNF154, RP11-603J24.9, DNAJB14, MRPS31P5, PRKD3, XPNPEP1, CDC16, MED23, GPR107, CNTNAP1,
CASD1, PLAGL1, MBOAT2, TMEM267, HNRNPDL, TARBP1, KLHL9, ZMYM5, RNF170, TIAL1, FEM1B, VPS54, PPP4R3A, CEP290, PPP1R15B, UBP1, RBMS1, ZFP90, TLCD4-RWDD3, EBF3, GPX8, ABI2, PJA2, WASF1, SIKE1,
BMS1P1, ZBED3, ABHD13, COLQ, FAM91A1, IKZF5, RP11-585F1.6, TBC1D3B, HCG9P5, PAPSS1, ADAM10, PARVA, CPNE3, MAP4K5, RP11-835E18.4, PEX1, PLEKHA8, NCKAP1, WASL, HGSNAT, ZNF112, ZNF224, MIA3, STIM2, AC069282.6,
AC005077.14, RP11-848P1.9, PLEKHA1, AC008746.5, TTC13, DRC2, GOLGA6L5P, TEAD1, C2CD5, DNAJC10, TMED10, MMGT1, TIGD7, NEK1, RPS6KA3, RANP4, ZNF251, IFNAR1, POLI, FBXO3, ARL6IP5, RBP5, FPGT, SCYL2, PKN2
